# increased susceptibility to Herpesvirales infection induced morbidity/mortality

Organism: Mus musculus (genes given as human orthologs)
Source: Harmonizome dataset MGI Mouse Phenotype Associations 2023
Set type: phenotype
Association: gene-phenotype associations from phenotyping studies of knockout mice
Measurement: association by various assays depending on phenotype

increased likelihood that an organism will display the expected moribund state caused by a Herpesvirales infection or from components of or toxins produced by a virus from this Order (Medical Subject Headings)

Genes (23):
- AGBL4 (AGBL carboxypeptidase 4)
- AGBL5 (AGBL carboxypeptidase 5)
- CGAS (cyclic GMP-AMP synthase)
- DIAPH1 (diaphanous related formin 1)
- FLT3 (fms related receptor tyrosine kinase 3)
- FOXN1 (forkhead box N1)
- HCFC2 (host cell factor C2)
- IFNAR1 (interferon alpha and beta receptor subunit 1)
- IFNG (interferon gamma)
- IFNGR1 (interferon gamma receptor 1)
- IL15 (interleukin 15)
- IL36G (interleukin 36 gamma)
- KCNJ8 (potassium inwardly rectifying channel subfamily J member 8)
- MSR1 (macrophage scavenger receptor 1)
- PRF1 (perforin 1)
- SLFN12L (schlafen family member 12 like)
- STING1 (stimulator of interferon response cGAMP interactor 1)
- TLR9 (toll like receptor 9)
- TRIM14 (tripartite motif containing 14)
- TYK2 (tyrosine kinase 2)
- USP20 (ubiquitin specific peptidase 20)
- ZCCHC3 (zinc finger CCHC-type containing 3)
- ZDHHC1 (zDHHC palmitoyltransferase 1)
